Disease: syndromic microphthalmia 16
Species: Caenorhabditis elegans
Database: Alliance of Genome Resources disease annotations
Description: An isolated microphthalmia that is characterized by bilateral severe microphthalmia or anophthalmia with variable presence of midline defects, including cleft lip and palate, absence of frontal and/or sphenoidal sinuses, and absent pituitary gland and that has material basis in compound heterozygous mutation in the RAX gene on chromosome 18q21.
Identifier: DOID:0060842
Synonyms: isolated microphthalmia 3; MCOP3; RAX-related condition
Parent terms: is a autosomal recessive disease; is a syndromic microphthalmia; is a isolated microphthalmia
Evidence codes: IEA electronic annotation

Associated genes (1):
- ceh-8 (Homeobox domain-containing protein;Homeobox protein ceh-8): implicated via orthology, IEA based on RAX (Hsa)
